Organism: Homo sapiens
Source: Harmonizome dataset CCLE Cell Line Gene CNV Profiles (part 1 of 2)
Set type: cell line
Association: gene-cell line associations by copy number variation of gene across cell lines
Measurement: copy number variation by microarray

High copy number (1464):
GNA14, MIR4669, GPR107, SH3GLB2, DOLPP1, CRAT, MIGA2, PTGES, IER5L, PTPA, C9orf78, TOR1A, TOR1B, FNBP1, SNORA70C, TRIM32, EXOSC2, PRDM12, FCN2, MIR3689D2, MIR3689D1, MIR3689C, MIR3689B, MIR3689A, MIR3689F,
MIR3689E, GTF3C5, GFI1B, DRC9, LRCH3, TSC1, BRD3OS, BRD3, RNU6ATAC, WDR5, VPS13A-AS1, VPS13A, KIF12, AMBP, MIR455, AKNA, ZNF618, POLE3, ALAD, HDHD3, BSPRY, ZFP37, RGS3, C9orf43, ORM2,
CTSV, SLC71A3P, GAS2L1P2, NUTM2G, LOC100499484, LOC441455, PRXL2C, SLC25A36, TRIM42, C9orf50, NTMT1, ASB6, LINC02913, LINC00963, PRRX2, LOC100272217, ASS1, GLE1, DYNC2I2, ODF2, SLC27A4, NCS1, ZER1, ZDHHC12, LOC100506100,
SPTAN1, AK1, MIR4672, ST6GALNAC6, COQ4, TRUB2, MIR219A2, MIR219B, CERCAM, SET, PKN3, URM1, DOLK, SPOUT1, TBC1D13, ENDOG, PHYHD1, LRRC8A, NUP188, BBLN, CCDC178, LCN2, CIZ1, MYMK, RPL7A,
CACFD1, ADAMTS13, SURF1, SURF2, SURF4, MED22, SNORD36A, SNORD36C, SNORD36B, STKLD1, SNORD24, REXO4, SLC2A6, FAM163B, ADAMTSL2, DBH, NINJ1, SWI5, GOLGA2, MIR199B, MIR3154, DNM1, CARD19, MIR2861, CDK9,
MIR3960, ENG, FPGS, CFAP157, MIR3911, PTRH1, TTC16, SH2D3C, TOR2A, HABP4, MIR4291, BARX1, ASTN2-AS1, ZNF367, LOC158434, LINC00092, LOC158435, HSD17B3, SLC35D2, PAPPA, MIR181B2, MIR181A2, RABEPK, MIR181A2HG, GOLGA1,
PPP6C, OLFML2A, FUBP3, SCAI, NR6A1, HSDL2, LOC100129034, PSMB7, NEK6, RALGDS, ABO, OBP2B, GBGT1, RPL12, SNORA65, LRSAM1, ZNF79, SLC46A2, MAPKAP1, SUSD1, CDC14B, MIR4668, GNG10, SHOC1, WDR31,
PRPF4, RNF183, FKBP15, SLC31A2, DNAJC25, DNAJC25-GNG10, FAM225A, FAM225B, COL27A1, PIP5KL1, ST6GALNAC4, ZBTB34, ZBTB43, INIP, SARDH, NELL1, KIAA1958, MIR147A, ADGRD2, NR5A1, SURF6, ZNF782, LOC100132781, ZNF510, PXYLP1,
LOC441454, CCDC180, SUGT1P4-STRA6LP-CCDC180, CDC26, JMJD7, PLA2G4B, JMJD7-PLA2G4B, SPSB4, SLC25A25-AS1, PTGES2-DT, PTGES2, NRON, MVB12B, NUTM2F, ZNF169, NIBAN2, PTPDC1, SPACA9, STXBP1, KYAT1, GARNL3, SLC2A8, GTF3C4, PLPP7, ANGPTL2,
TTF1, DDX31, BARHL1, CFAP77, MIR2278, LOC100507346, MIR3074, MIR24-1, MIR27B, MIR23B, RALGPS1, FBP1, FBP2, UGCG, MED27, UCK1, RASA2, ARPC5L, RPL35, WDR38, ZBTB38, RAPGEF1, LINC02915, ERCC6L2-AS1, PBX3,
POMT1, SNORD62B, SNORD62A, PRRC2B, DIPK2A, LHX2, MUSK, LPAR1, COL5A1, SNX30, TSLIG3B, RASGRP1, LINC02694, SPRED1, DPM2, ERCC6L2, EEIG1, MIRLET7F1, MIRLET7A1, MIRLET7D, LINC02603, LRRC37A5P, SLC31A1, PLA2G4D, PLA2G4E,
TMCO5A, KNSTRN, PHGR1, DISP2, CCDC9B, RNF7, MIR4310, GRK7, ATP1B3, C5, MAPKBP1, EHD4, MRPL42P5, RPUSD2, XRN1, SLC25A25, NAIF1, IVD, CHST14, BAHD1, WNK2, LOC100132077, FAM120AOS, FAM120A, FAM120A2P,
UBR1, AK8, CDAN1, TTBK2, EXD1, OIP5, OIP5-AS1, CHP1, NDUFAF1, NUSAP1, AIF1L, FAM78A, QRFP, FIBCD1, LAMC3, MIR627, GPR176, ANKRD63, TMEM87A, SRP14, EIF2AK4, PHF2, HAUS2, LRRC57, TGM5,
TGM7, ZSCAN29, EPB42, LCMT2, MAPDA, TUBGCP4, CCNDBP1, TMEM62, HSPA5, SETX, NTNG2, AOPEP, RXRA, PAQR9, LOC100507389, LOC100289361, SLC9A9-AS1, CHST2, U2SURP, PTBP3, SLC71A2, OR1L4, OR1J4, OR1B1, OR1J2,
OR1J1, OR1L8, OR1L3, OR1Q1, OR1N2, OR1N1, PTGS1, OR1L1, MRRF, LHX6, RBM18, MORN5, MIR4478, DAB2IP, TP63, TRPC1, PLS1, SNAP23, OR5C1, OR1K1, OR1L6, MIR601, CRB2, SNORD90, PDCL,
RC3H2, ZBTB26, MIR600HG, ZBTB6, MIR600, STRBP, GPR21, RABGAP1, OR2K2, ZNF483, PHF19, CUTALP, PSMD5, TRAF1, FBXW2, LOC100288842, ECPAS, PAK6-AS1, BUB1B, PAK6, BMF, MIR548AQ, RAB14, CNTRL, NDUFA8,
TP53BP1, PLCB2, GGTA1P, MEGF9, CDK5RAP2, VAV2, CLSTN2, SPTBN5, ITPKA, TYRO3, MIR626, LTK, MGA, GK5, SVEP1, MIR4510, RTF1, ZNF562, ZNF561, ZNF561-AS1, ZNF812P, ZNF121, TERB2, DUOX1, DUOXA1,
DUOXA2, BLOC1S6, MAP1A, DPH6-DT, VPS39, PLA2G4F, GANC, FANCC, CAPN3, STARD9, PLSCR2, PLSCR5, PLSCR4, PLOD2, GJD2, PLSCR1, ZNF106, GAPVD1, MIR147B, SLC30A4, COXFA4L3, HMGN2P46, ABL1, EIF3J, EIF3J-DT,
CTDSPL2, TTLL11, KNL1, KATNBL1, CELP, ATR, SPATA4, SPCS3, FRG1, PCOLCE2, PTGR1, ZIC4, ZIC1, GSN, STOM, SRP14-DT, DUX4L4, RAD51-AS1, P2RY13, EMC7, PGBD4, THBS1, SHF, CSNK1A1P1, SQOR,
TFDP2, RPAP1, CEL, ELL3, SERF2, MIR1282, SERINC4, HYPK, MFAP1, SERF2-C15ORF63, CHRFAM7A, ZNF426, PIN1, UBL5, ZNF846, FBXL12, GPR87, OLFM2, COL5A3, C3P1, SHFL, RDH8, NUP214, SLC28A2, AGA,
NEIL3, PDIA3, GCHFR, RMDN3, DNAJC17, C15orf62, GATM, AFG2B, SIAH2, PATL2, B2M, SPG11, GPR171, P2RY14, SORD, DENND1A, ZFYVE19, LPCAT4, NUTM1, EMC4, NOP10, ASB5, SLC12A6, GOLM2, ERICH6,
WDR17, CPA3, AGTR1, CPB1, RAD51, CATSPER2P1, TMCO5B, AVEN, CHRM5, LOC145845, IGSF10, MIR5186, P2RY12, ZNF883, MIR3942, ANP32AP1, ZNF770, AQR, FSIP1, PIN4P1, MEIS2, WDR76, ACTC1, ANGPTL6, PPAN,
PPAN-P2RY11, P2RY11, SNORD105, SNORD105B, DNMT1, MIR4322, EIF3G, S1PR2, ICAM1, MRPL4, ZGLP1, TYK2, ICAM5, ICAM4, RAVER1, FDX2, ICAM3, DLL4, WWTR1-AS1, INO80, PPP1R14D, S1PR5, KEAP1, CDC37, MIR1181,
CLRN1, CLRN1-AS1, FRG2, TRIM69, PFN2, LOC646903, ANKUB1, COMMD2, RNF13, WWTR1, TM4SF4, TM4SF1, TM4SF18, VEGFC, SERP1, EIF2A, CDIN1, LRCH1, LINC02877, RHOV, TMEM14EP, CCDC32, CHAC1, VPS18, GYG1,
HLTF, HLTF-AS1, HPS3, CP, MED12L, SPINT1, DHX36, GPR149, ARHGEF26, GREM1, MME, TSC22D2, SELENOT, MBNL1-AS1, AADACL2, GOLGA8B, AADACP1, MIR211, MTMR10, FAN1, P2RY1, RAP2B, FRMD5, ESPNP, COPS2,
NDUFAF4P1, MIR4716, CTXN2, SLC12A1, KLF13, LOC283710, SECISBP2L, OTUD7A, PDE4A, DUT, ARHGEF26-AS1, DUOX2, DPH6, GPM6A, LOC100507537, SLC33A1, GMPS, ISL2, TYRO3P, PLCH1, FBN1, SHOX2, RSRC1, TRPM1, AADAC,
PPIP5K1, MBNL1, HERC2P10, NRG4, FBXO22-AS1, FBXO22, MIR4313, CIMAP1C, DNM1P35, MINDY2, SUCNR1, HSP90AB4P, SLC24A5, MYEF2, TRIM59, SLTM, EID1, CEP152, SHC4, ZNF280D, FMN1, LUZP2, MFSD1, RARRES1, MIR3919, GFM1,
LXN, IQCJ, SSR3, FAM81A, KCNAB1-AS2, KCNAB1-AS1, KCNAB1, ASTN2, SCG5, MAP3K13, IDH3A, LOC91450, SH2D7, CIB2, LOC645752, GCNT3, GTF2A2, GMNC, BNIP2, MLF1, ALDH1A2, KPNA4, SCARNA7, TMEM266, OTOL1,
C3orf80, IFT80, MIR15B, MIR16-2, SMC4, AQP9, TSPAN3, TIPARP-AS1, TIPARP, RNF111, LOC145783, MIR2116, LDHAL6B, B3GALNT1, ARL14, GALK2, ETFA, TEX9, MNS1, PYDC2, SPTSSB, PPM1L, PDXDC1, IL12A, MIR1272,
RBPMS2, PIF1, PLEKHO2, PA2G4P4, LINC00886, SLC66A1LP, PTX3, EHHADH-AS1, EHHADH, TMEM41A, LIPH, TBC1D2B, OR52E4, CCNB2, ACSBG1, FOXB1, SNX33, CSPG4, LOC253044, RSL24D1, LINGO1, ADAM10, RFX7, LINC00597, HYKK,
CHRNA5, IREB2, PSMA4, PSTPIP1, TMEM207, CLDN16, NEIL1, MIR631, MAN2C1, GOLGA6D, GOLGA6C, IGDCC3, COMMD4, PRMT2IP, PDCD7, UBAP1L, CLPX, KBTBD13, SPG21, ANKDD1A, CILP, MYO1E, GOLGA6A, NMD3, DNAJA4,
SKIC8, SCHIP1, IQCJ-SCHIP1, C2CD4A, FGF7, NAALADL2-AS3, DTWD1, VEPH1, MTFMT, RASL12, SLC51B, OAZ2, PCLAF, TRIP4, CCNL1, ZNF609, LINC00881, LINC00880, CLDN1, CRABP1, CHRNA3, CHRNB4, WHAMMP1, SNAR-I, EPHB3,
FAM227B, MISO1, MIR628, IMP3, SERHL, C2CD4B, MAGEF1, UBE2Q2, ST20-AS1, RCN2, MTHFS, ST20-MTHFS, ST20, CTSH, MORF4L1, PIERCE2, ADAMTS7, MIR184, MINAR1, TMED3, SNORD66, CHRD, THPO, CLCN2, FAM131A,
POLR2M, POLR2H, IGDCC4, LEKR1, PARP16, NEDD4, DVL3, ABCF3, AP2M1, EIF2B5, ABCC5-AS1, HTR3D, HTR3E, ABCC5, TCF12, TRA2B, LOC283731, VPS8, DGKG, IGF2BP2-AS1, PARL, MAP6D1, ISLR2, ISLR, STRA6,
UBL7-DT, UBL7, PPCDC, SCAMP5, ALG3, VWA5B2, MIR1224, CAMK2N2, ECE2, ALK, SNORD16, RPL4, SNORD18A, SNORD18C, SNORD18B, C3orf70, SNUPN, SIN3A, LINC00926, MGC15885, RAB11A, IL1RAP, HDC, SLC27A2, DNAAF4,
LIPC, PTPN9, MYZAP, GCOM1, UBE3A, LOC253573, NSMCE3, MIR190A, PIGB, P3H2, ECT2, SPATA16, NCEH1, MIR1266, GNB5, VPS13C, GOLGA6L7, ETV5, HMG20A, BCL2A1, BCL2L10, ADIPOQ-AS1, LINC00927, RASGRF1, PSMD2,
EIF4G1, ANKRD34C, LOC646938, CCPG1, LOC100289656, SEMA7A, LOC729739, CYP11A1, MAGEL2, PDCD6IPP2, NMRAL2P, ATP8B4, MIR4511, HTR3C, HCN4, IGF2BP2, MIR4311, EDC3, CLK3, LOC145837, LACTB, MIR629, TLE3, KLHL24, RPS27L,
ARID3B, LINC00593, SCAMP2, FAM219B, MPI, CCDC33, COX5A, RPP25, HEXA-AS1, SNAPC5, SCARNA14, WHAMMP2, DIS3L, TIPIN, SLIT3, AP4E1, DCAF13P3, ICE2, DNAAF4-CCPG1, CGNL1, TLN2, INTS14, APH1B, CA12, RAB27A,
MIR4789, MAP2K1, PYGO1, SERPINI2, PPIB, SNX22, SNX1, SNORD115-47, SNORD115-42, SNORD115-45, SNORD115-44, RPLP1, KIF23, SNORD115-48, TMEM212, GHSR, MYO5C, TNFSF10, SNORD115-41, SNORD115-40, ADIPOQ, EWSAT1, PRTG, NEO1, SNORD2,
KNG1, LYSMD2, TMOD2, LEO1, TMOD3, MAPK6, SLITRK3, DNAJB11, PEX5L, RTP1, USP3-AS1, FBXL22, AHSG, FETUB, SENP2, NDN, IL16, MCCC1, DCUN1D1, ATP11B, DPP8, ANP32A-IT1, MIR4312, YEATS2, SLC24A1,
CORO2B, DENND4A, LOC729911, LAMP3, B3GNT5, CYP1A1, MIR944, KLHL6, RAB8B, CYP1A2, LMAN1L, ULK3, CPLX3, MIR4513, CSK, TPM1, TMEM202, ST6GAL1, C15orf61, IQCH-AS1, IQCH, SMAD6, STARD5, TMC3, PLD1,
HEXA, FEM1B, LCTL, ZWILCH, GABPB1-IT1, MIR4712, GABPB1-AS1, REC114, NPTN, GABPB1, ITGA11, RTP4, INSYN1, CD276, TBC1D21, CKMT1B, ZFAND6, FAH, MIR630, SCG3, DMXL2, HERC2, MIR4715, RPL39L, MASP1,
CRYGS, TBCCD1, ADPGK-AS1, HIGD2B, TLNRD1, MESD, MIR4514, MEGF11, CFAP161, ARIH1, PEAK1, PAQR5, SNORD115-1, SST, ZBBX, PDCD10, RTP2, CIAO2A, SPESP1, CSNK1G1, RRP7A, SNORD115-20, SNORD115-23, SNORD115-22, SNORD115-25,
SNORD115-24, SNORD115-26, SNORD115-28, SNORD115-37, SNORD115-33, SNORD115-30, PWAR4, SNORD115-34, SNORD115-35, SNORD115-38, SNORD115-39, SNORD115-14, SNORD115-16, SNORD115-17, SNORD115-27, SNORD115-18, SNORD115-19, SNORD115-13, SNORA81, SNORA4, SNORA63, MIR1248, STOML1, USP13, MRPL47,
NDUFB5, ACTL6A, WDR72, GLDN, TTC14, CCDC39, LRRC77P, TJP1, DAPK2, AAGAB, MIR4713, TIPE3, LOXL1-AS1, LOXL1, CYP19A1, ONECUT1, LARP6, THAP10, ANP32A, SMAD3, USP3, ENTREP2, MFN1, GNB4, ZNF639,
ARNT2, GABRA5, BCL6, LOC100131635, MKRN3, MIR4508, CELF6, PKM, PARP6, RPL22L1, EIF5A2, GOLGA6B, SENP8, NR2E3, LOC646214, CXADRP2, CALML4, ATP10A, ABHD17C, RAB32, KCNMB3, LINC01192, GRAMD2A, ADPGK, BBS4,
MIR549A, ARPP19, OCA2, PWAR1, SNORD115-2, MYO5A, MIR551B, SNHG14, XXYLT1, WDR49, LSG1, LINC00929, FAM43A, USP8, SNORD115-21, SNORD115-31, SNORD115-15, SNORD115-32, RFC4, EIF4A2, MYO9A, SERPINI1, GOLIM4, GLCE, BCHE,
SNHG33, MCF2L2, CLN6, APBA2, SKOR1, SPPL2A, DNAJC19, TRPM7, FXR1, ARHGAP11A, MIR569, CHRNA7, ANXA2, HERC1, ATOSA, STRC, PIAS1, ATP13A3, GP5, ATP13A3-DT, CPN2, LRRC15, LINC00887, SNORD116-8, SNORD116-5,
SNORD116-7, SNORD116-2, ZMAT3, SNORD116-6, SNORD116-25, SNORD116-27, SNORD116-21, SNORD116-10, SNORD116-12, SNORD116-24, SNORD116-26, SNORD116-22, SNORD116-23, SNORD116-28, SNORD116-20, SNORD116-29, SNORD116-19, SNORD116-18, SNORD116-11, SNORD116-13, SNORD116-15, SNORD116-14, SNORD116-17, SNORD116-16, SNORD116-4,
SNORD116-1, SNORD116-9, SNORD116-3, SNORD64, SNORD107, SNORD108, PWARSN, PWAR5, HES1, LOC100507391, USP50, UNC13C, MGC2889, PLAAT1, ATP13A5, TBL1XR1, FLJ46066, SOX2, SOX2-OT, GABRB3, MAP2K5, SLC2A2, CYFIP1, TNIK, CEMIP,
SAXO2, MEX3B, NPAP1, LPP-AS2, FLJ42393, ORM1, SNURF, HERC2P9, FNDC3B, LOC647323, DPPA2P3, MST1L, LINC01014, TMEM44-AS1, LOC100128714, TMEM44, FGF12, SLC7A14, EGFEM1P, EFL1, PWRN1, LINC00578, HACD3, TUBGCP5, GRM1,
ACAP2, LRRC49, CT62, LINC01098, TPRG1-AS2, TPRG1, HRG, KCNMB2, LOC727924, LOC283683, OR7E24, ZNF699, ZNF559, ZNF177, ZNF559-ZNF177, OR7D4, ZNF266, MBD3L1, ZNF558, MIR4797, DLG1-AS1, CLDN11, NIPA2, OPA1-AS1, OR7D2,
ZNF317, SNORD115-3, SNORD115-4, SNORD115-6, EVA1A, MUC16, DNM1P41, SNORD115-7, SNORD115-8, AGBL1-AS1, CPEB1, LOC283692, LOC338963, AP3B2, LOC283693, WHAMM, FSD2, SCARNA15, SKIL, SNORD115-43, SNORD115-29, SNORD115-36, SNORD115-11, PWRN2, SNORD115-10,
PRKCI, MELTF-AS1, RYR3, SENP5, NIPA1, LPP, CEP19, PIGX, PAK2, OPA1, PRIM2, GOLGA6L4, PCYT1A, LINC00885, TM4SF19, DYNLT2B, TM4SF19-DYNLT2B, BDH1, SLC51A, ZDHHC19, MIR4515, TM6SF1, LOC440300, GOLGA2P7, MIR5009,
OR7G3, OR7G1, OR1M1, OR7G2, SNRPN, SEMA6D, SNORD115-5, SNORD115-9, SNORD115-12, FYTTD1, GPR160, SAMD7, LOC100128164, SEC62, RNF168, UBXN7, LRRIQ4, SMCO1, WDR53, MELTF, UACA, NRROS, NCBP2AS2, AGMO, WHAMMP3,
ZNF560, NCBP2, PIGZ, C15orf40, RAMAC, BTBD1, NBEAP1, PML, LINC00052, GCFC2, KIR3DL3, TNK2, GABRG3, MIR922, PHC3, SNORD109A, SNORD109B, LRRC34, LRRC31, RPL35A, NCOA7, GOLGA6L5P, UTS2B, ATP13A4, RUBCN,
BNC1, HDGFL3, MYNN, TERC, ACTRT3, SPMIP9, EIF2AK3, GOLGA8DP, NLGN1, SH3GL3, SNAR-H, OSTN, UBE2Q2P16, CCDC50, MIR9-3, LMLN, MIR9-3HG, LINC00928, RHCG, LINC00298, MRPS11, MRPL46, FOXI3, RPIA, ANKRD36BP2,
GOLGA8S, MIR548AP, NMB, MIR4436A, PEX11A, PLIN1, LINC00933, WDR73, RLBP1, ABHD2, HOMER2, FANCI, POLG, DET1, KIR2DL3, MESP1, MESP2, WDR93, MIR5094, ANPEP, ARPIN, ARPIN-AP3S2, AP3S2, ZSCAN2, SCAND2P,
MIR1179, MIR3529, MIR7-2, AEN, ISG20, SV2B, TICRR, VPS33B, ANKRD18DP, MB21D2, LINC02249, HDDC3, UNC45A

Low copy number (1896):
SPATA3, BMP1, LONRF2, SCN5A, MARCHF4, DOT1L, SLC22A14, GRM7, ADAMTS10, ZNF414, PRAM1, MTNR1A, OR2Z1, ACTL9, DDX27, MUCL3, LHFPL3, ABHD6, SP100, PSORS1C1, PSORS1C2, FAM124B, DEF6, ZNF76, FANCE,
CLPSL2, RPL10A, TEAD3, LHFPL5, SRPK1, CLPS, MAPK13, SLC26A8, MAPK14, CLPSL1, MARCHF2, MIR4268, CHPF, TMEM198, MIR3132, LOC100128573, MIR3131, CERS4, WNT6, WNT10A, CYP27A1, SLC23A3, PRKAG3, ASIC4, DNPEP,
RAB11B, CRYBA2, ABCB6, CFAP65, ZFAND2B, DES, IHH, LOC100129175, FEV, GMPPA, RETREG2, SPEG, LINC00608, MIR375, CDK5R2, MIR153-1, RESP18, STK16, DNAJB2, GLB1L, ANKZF1, ATG9A, PTPRN, TUBA4A, TUBA4B,
MIR4999, ANGPTL4, RAB11B-AS1, CLEC4G, RPS28, CD209, NDUFA7, HNRNPM, CLEC4GP1, KIFC1, ZBTB9, KANK3, CD320, TTLL4, CNOT9, STK36, RNF25, SLC11A1, VIL1, CTDSP1, MIR26B, PLCD4, ZNF142, USP37, BCS1L,
SLC4A3, OBSL1, INHA, STK11IP, B3GALT4, RPS18, COL11A2, RXRB, HLA-DPA1, MIR219A1, HSD17B8, HCG25, VPS52, SLC39A7, RING1, SCUBE3, SHLD1, HMHB1, NR3C1, CTXN1, TIMM44, ELAVL1, BRPF3, STK38, FAT1,
ACER1, ALKBH7, CLPP, PSPN, ACSBG2, MLLT1, CCDC167, CMTR1, RNF8, PIM1, PPIL1, SH2D3A, GPR108, TRIP10, GTF2F1, MIR3940, KHSRP, FCER2, RETN, PCP2, PET100, STXBP2, TRAPPC5, MCEMP1, XAB2,
CAMSAP3, MUC21, CNPPD1, FRS3, TOMM6, PRICKLE4, PGC, MIR4641, TDRG1, APOBEC2, OARD1, TSPO2, TREML1, TREM2, TREML3P, TREML5P, TREML4, TREM1, NCR2, TREML2, KCNK16, NHEJ1, MIR5690, ARMC12, TULP1,
PPARD, HLA-DRB1, SAXO5, ZNF358, LEMD2, MLN, LINC01016, MIR1275, TCP11, SPDEF, SMIM29, HMGA1, PACSIN1, SNRPC, RPS10, NUDT3, RPS10-NUDT3, BAK1, LINC00336, GGNBP1, UQCC2, CLEC4M, DAXX, ZBTB22, TAPBP

Gene list: SNU1214
cell line derived from upper_aerodigestive_tract (Cancer Cell Line Encyclopedia)
